Organism: Caenorhabditis elegans
Source: Alliance of Genome Resources curated wild-type expression
Further genes annotated only to more specific terms: 884

Genes expressed here (1):
- rib-1 (Exostosin-1 homolog): (Nematoda Life Stage, in situ reporter) PMID:28068429

Structure: alimentary muscle
muscle of the alimentary organ system.
Identifier: WBbt:0005820
Parent terms: is a non-striated muscle
Child terms with annotated genes: pharyngeal muscle cell (434); enteric muscle (540)
